Organism: Homo sapiens
Source: Enrichr library lncHUB lncRNA Co-Expression
Set type: genes whose expression correlates most with the named gene across public RNA-seq samples
Resource: https://amp.pharm.mssm.edu/lnchub/

Genes (100):
DHRS7 ZNF615 RABEP2 CREB3L4 SIM2 TIGD6 STEAP1 TMSB15A GLB1L2 SGSM3 FBXO25 TXNDC16 KLK3 FAAH ADPRM ANO7 PPP3CA ABCC4 CUX2 OR51E2 SLC45A3 PDE9A PLPP6 RDH11 TXNRD2
RWDD2A PIGH NKX3-1 KLK4 RFPL2 PDLIM5 TRIM36 TMPRSS2 PRAC2 NWD1 TRPM4 ARFIP2 ADRB1 FAM3B COQ6 STEAP2 CPNE4 PM20D2 LRRC26 PABPC1L2B ARFGAP3 BEND4 ARHGAP6 BBS4 HMG20B
C1QTNF9B SORD LENG9 TRPV6 ERGIC1 SLC30A4 TRIM68 ALDH1A3 HOXB13 FOLH1 NCAPD3 TMEM210 ZNF761 SLC44A4 PLPP1 CHRM1 C1QTNF9 MTREX YIPF1 TRPM8 TESK2 TUT7 TBPL1 NAAA ENTPD5
SPDEF PABPC1L2A MTARC1 PMEPA1 PICK1 C19orf48P ZNF613 SMCO4 PRAC1 TSPAN1 NANS H2AJ PNPLA7 PGM3 GOLM1 STX19 CHRNA2 MIPEP RAB3B MESP1 CAB39L CAMKK2 ZNF350 CANT1 ACAD8

Gene set: LINC01509
